Organism: Rattus norvegicus
Source: Rat Genome Database disease ontology annotations
Evidence codes: ISO sequence orthology; ISS sequence or structural similarity

Genes annotated directly (1):
- Ildr1 (immunoglobulin-like domain containing receptor 1): ISO from CTD; ISO from OMIM; ISO from ClinVar PMID:21255762; 1 more

Disease: autosomal recessive nonsyndromic deafness 42
An autosomal recessive nonsyndromic deafness that has material basis in mutation in the ILDR1 gene on chromosome 3q13.
Identifier: DOID:0110500
Synonyms: autosomal recessive deafness 42; AUTOSOMAL RECESSIVE NONSYNDROMIC HEARING LOSS 42; DFNB42; ILDR1-RELATED CONDITION
Parent terms: is a autosomal recessive nonsyndromic deafness
